# peptide metabolic process

Organism: Pseudomonas aeruginosa PAO1
Source: Gene Ontology annotations
Aspect: biological process
Evidence codes: IEA electronic annotation

The chemical reactions and pathways involving peptides, compounds of two or more amino acids where the alpha carboxyl group of one is bound to the alpha amino group of another.

Genes annotated directly (1):
- catB (muconate cycloisomerase I): involved in, IEA

Further genes annotated to more specific terms (38):
- ambB (protein AmbB)
- ccmC (heme exporter protein CcmC)
- ccmF (cytochrome c-type biogenesis protein CcmF)
- efp (elongation factor P)
- fpvA (ferripyoverdine receptor)
- fur (ferric uptake regulation protein)
- gshA (glutamate--cysteine ligase)
- gshB (glutathione synthetase)
- opmQ (hypothetical protein)
- PA1221 (hypothetical protein)
- PA2393 (dipeptidase)
- PA2403 (hypothetical protein)
- PA2412 (hypothetical protein)
- PA3327 (non-ribosomal peptide synthetase)
- PA4198 (acyl-CoA synthetase)
- PA5174 (beta-ketoacyl synthase)
- pchA (salicylate biosynthesis isochorismate synthase)
- pchB (isochorismate-pyruvate lyase)
- pchC (pyochelin biosynthetic protein PchC)
- pchD (2,3-dihydroxybenzoate-AMP ligase)
- pchF (pyochelin synthetase)
- pcpS (4'-phosphopantetheinyl transferase)
- pvcC (paerucumarin biosynthesis protein PvcC)
- pvdA (L-ornithine N5-oxygenase)
- pvdD (pyoverdine synthetase D)
- pvdE (pyoverdine biosynthesis protein PvdE)
- pvdF (pyoverdine synthetase F)
- pvdG (pyoverdine biosynthesis protein PvdG)
- pvdH (diaminobutyrate--2-oxoglutarate aminotransferase)
- pvdJ (pyoverdine biosynthesis protein PvdJ)
- pvdL (peptide synthase)
- pvdN (pyoverdine biosynthesis protein PvdN)
- pvdO (pyoverdine biosynthesis protein PvdO)
- pvdP (pyoverdine biosynthesis protein PvdP)
- pvdQ (acyl-homoserine lactone acylase PvdQ)
- pvdR (pyoverdine biosynthesis protein PvdR)
- pvdT (pyoverdine biosynthesis protein PvdT)
- rhlB (rhamnosyltransferase subunit B)

Identifier: GO:0006518
Synonyms: peptide metabolism
Parent terms: is a metabolic process
Child terms with annotated genes: peptide biosynthetic process (38)
